Gene set: GOBP_PROLINE_TRANSPORT
Species: Homo sapiens
Database: MSigDB 2026.2.Hs, GO biological process
Description: proline transport
Exact source: GO:0015824

Members (11):
SLC6A17, SLC3A2, SLC6A20, CLTRN, SLC1A4, SLC6A7, SLC38A2, SLC6A15, SLC36A4, SLC7A5, ACE2
